# retinal degeneration

Organism: Homo sapiens
Source: DISEASES (Jensen lab), knowledge channel; confidence from 1 to 5

A retinal disease that is characterized by deterioration of the retina caused by the progressive and eventual death of the cells of the retina.

Genes annotated directly: confidence 4, UniProtKB-KW (65):
TMEM216, PHYH, ALMS1, ARHGEF18, KIF3B, PRPS1, USH1C, DHDDS, SLC4A4, FLVCR1, MAK, VWA8, TLCD3B, CEP78, WHRN, POMGNT1, RP1L1, ARHGEF18-2, ADGRV1, PCDH15, ARSG, TRNT1, PRPF6, IMPG1, CEP250,
HARS1, AHR, HK1, SLC7A14, PEX7, IDH3A, MT-ATP6, MFRP, ARL6, MYO7A, BBS2, TMEM67, USH1G, PDZD7, PNPLA6, CIB2, REEP6, KIAA1549, IFT172, DHX38, TLR4, CFAP418, PCYT1A, SCAPER, HKDC1,
ABHD12, OFD1, AGBL5, NEK2, ZNF408, PRPF4, CLCC1, ESPN, SAMD11, HGSNAT, CRB2, EXOSC2, CDH23, PPP2R3C, IFT140

Genes annotated directly: confidence 5, MedlinePlus | confidence 4, UniProtKB-KW (77):
- CRB1 (crumbs cell polarity complex component 1)
- POC1B (POC1 centriolar protein B)
- ERCC6 (ERCC excision repair 6, chromatin remodeling factor)
- CDHR1 (cadherin related family member 1)
- KCNV2 (potassium voltage-gated channel modifier subfamily V member 2)
- PRPF31 (pre-mRNA processing factor 31)
- ROM1 (retinal outer segment membrane protein 1)
- KLHL7 (kelch like family member 7)
- ARMS2 (age-related maculopathy susceptibility 2)
- SNRNP200 (small nuclear ribonucleoprotein U5 subunit 200)
- PRPH2 (peripherin 2)
- RDH12 (retinol dehydrogenase 12)
- C9 (complement C9)
- RP9 (RP9 pre-mRNA splicing factor)
- TTLL5 (tubulin tyrosine ligase like 5)
- RPGR (retinitis pigmentosa GTPase regulator)
- CNGA1 (cyclic nucleotide gated channel subunit alpha 1)
- CFH (complement factor H)
- C3 (complement C3)
- IDH3B (isocitrate dehydrogenase (NAD(+)) 3 non-catalytic subunit beta)
- RPGRIP1 (RPGR interacting protein 1)
- PRPF3 (pre-mRNA processing factor 3)
- USH2A (usherin)
- CST3 (cystatin C)
- EYS (EGF-like photoreceptor maintenance factor)
- HMCN1 (hemicentin 1)
- PRPF8 (pre-mRNA processing factor 8)
- TOPORS (TOP1 binding arginine/serine rich protein, E3 ubiquitin ligase)
- CNGB3 (cyclic nucleotide gated channel subunit beta 3)
- PCARE (photoreceptor cilium actin regulator)
- RHO (rhodopsin)
- NRL (neural retina leucine zipper)
- RPE65 (retinoid isomerohydrolase RPE65)
- NR2E3 (nuclear receptor subfamily 2 group E member 3)
- PDE6G (phosphodiesterase 6G)
- DRAM2 (DNA damage regulated autophagy modulator 2)
- CFI (complement factor I)
- ZNF513 (zinc finger protein 513)
- FAM161A (FAM161 centrosomal protein A)
- PDE6A (phosphodiesterase 6A)
- RIMS1 (regulating synaptic membrane exocytosis 1)
- CNGB1 (cyclic nucleotide gated channel subunit beta 1)
- UNC119 (unc-119 lipid binding chaperone)
- RAX2 (retina and anterior neural fold homeobox 2)
- CACNA1F (calcium voltage-gated channel subunit alpha1 F)
- GUCA1A (guanylate cyclase activator 1A)
- MERTK (MER proto-oncogene, tyrosine kinase)
- BEST1 (bestrophin 1)
- CLRN1 (clarin 1)
- CX3CR1 (C-X3-C motif chemokine receptor 1)
- GUCA1B (guanylate cyclase activator 1B)
- PDE6B (phosphodiesterase 6B)
- PITPNM3 (PITPNM family member 3)
- ABCA4 (ATP binding cassette subfamily A member 4)
- CA4 (carbonic anhydrase 4)
- TTC8 (tetratricopeptide repeat domain 8)
- PROM1 (prominin 1)
- IMPG2 (interphotoreceptor matrix proteoglycan 2)
- RAB28 (RAB28, member RAS oncogene family)
- CFB (complement factor B)
- RP2 (RP2 activator of ARL3 GTPase)
- ELOVL4 (ELOVL fatty acid elongase 4)
- RBP3 (retinol binding protein 3)
- TULP1 (TUB like protein 1)
- SPATA7 (spermatogenesis associated 7)
- ADAM9 (ADAM metallopeptidase domain 9)
- CRX (cone-rod homeobox)
- IMPDH1 (inosine monophosphate dehydrogenase 1)
- HTRA1 (HtrA serine peptidase 1)
- RP1 (RP1 axonemal microtubule associated)
- SEMA4A (semaphorin 4A)
- PRCD (photoreceptor disc component)
- FBLN5 (fibulin 5)
- RGR (retinal G protein coupled receptor)
- GUCY2D (guanylate cyclase 2D, retinal)
- CNNM4 (cyclin and CBS domain divalent metal cation transport mediator 4)
- C2 (complement C2)

Genes annotated directly: confidence 5, MedlinePlus (31):
APOE, CYP4V2, FSCN2, MAP2, COL10A1, MT-TS2, CETP, CACNA2D4, CFHR5, LIPC, ASPM, FILIP1L, TIMP3, CERKL, FRK, AIPL1, RS1, CFHR4, COL8A1, CFHR2, WDR19, CFHR3, F13B, PDE6C, RLBP1,
TNFRSF10A, CNGA3, CFAP410, LRAT, SAG, CFHR1

Further genes annotated to more specific terms (3):
- CHM (CHM Rab escort protein)
- RDH5 (retinol dehydrogenase 5)
- ZFYVE26 (zinc finger FYVE-type containing 26)

Identifier: DOID:8466
Synonyms: degeneration of retina; retina degeneration; retinal degenerations
Parent terms: is a retinal disease; is a eye degenerative disease
Child terms with annotated genes: Bietti crystalline corneoretinal dystrophy (1); hereditary spastic paraplegia 15 (1); retinitis pigmentosa (112); macular degeneration (38); retinoschisis (1); fundus dystrophy (140); Choroideremia (1)
